protein N-acetylglucosaminyltransferase complex
Bos taurus, Gene Ontology annotations

A protein complex capable of protein N-acetylglucosaminyltransferase activity, the addition of nucleotide-activated sugars onto the polypeptide according to reaction: UDP-N-acetyl-D-glucosamine + protein = UDP + 4-N-(N-acetyl-D-glucosaminyl)-protein. The complex has different compositions in different species: In mammals it is often a homotrimer, in bacteria a heterotetramer of 2 different subunits.

Identifier: GO:0017122
Synonyms: O-GlcNAc transferase complex; UDP-N-acetylglucosamine-peptide N-acetylglucosaminyltransferase
Parent terms: is a intracellular protein-containing complex; is a transferase complex
Aspect: cellular component
Evidence codes: IEA electronic annotation

Genes annotated directly (1):
- OGT (O-linked N-acetylglucosamine (GlcNAc) transferase): part of, IEA
